Nezelof syndrome
Rattus norvegicus, Alliance of Genome Resources disease annotations

A T cell deficiency that results from the disfunction or underdevelopment of the thymus.

Identifier: DOID:2012
Synonyms: immune defect due to absence of thymus; Nezelof's syndrome; T-cell immunodeficiency with thymic aplasia; thymic aplasia; thymic dysplasia with normal immunoglobulins; TIDTA
Parent terms: is a autosomal recessive disease; is a T cell deficiency
Evidence codes: IEA electronic annotation

Associated genes (1):
- Foxn1 (forkhead box N1): implicated via orthology, IEA based on FOXN1 (Hsa)
